# Adenomatous Polyposis Coli

Organism: Homo sapiens
Source: Enrichr library DisGeNET
Set type: genes associated with a disease
Resource: https://www.disgenet.org

Genes (391):
AAGAB, ABCB1, ABCB6, ACTB, ADAM23, AFAP1, AFP, AGER, AKT1, ALB, ALCAM, ALK, ALOX15, AMER1, AMER2, AMER3, ANKS1B, APBA1, APBA2, APC, APC2, APOA1, AR, ARHGEF2, ARHGEF4,
ATM, ATP2A3, AXIN1, AXIN2, B2M, B3GNT6, BAAT, BAX, BCL2, BCL2L11, BGN, BID, BLM, BMPR1A, BRAF, BRCA1, BRCA2, BTRC, CASP1, CASP3, CAV1, CBLL2, CBR1, CBS, CCDC6,
CCNB1, CCND1, CCNE1, CCNH, CD24, CD44, CD82, CDH1, CDH13, CDK1, CDK4, CDKN1A, CDKN2A, CDKN2B, CDX2, CEACAM5, CHEK1, CHEK2, CISH, CLASP2, CLU, COL11A1, COL18A1, COX7A2L, CSF2,
CSNK2A2, CSNK2B, CTBP1, CTNNB1, CTNNBIP1, CTNND1, CXCL8, CYGB, CYLD, CYP26A1, CYP2A7, DAB2, DAP, DCC, DEFB1, DLD, DMBT1, DNAJA3, DNMT1, DNMT3A, DNMT3B, EEF1G, EGFR, EPHB2, EPHB3,
EPHB4, EPO, ERBB2, ERBB4, ESR1, F2R, F5, F9, FAP, FBXW11, FBXW7, FEN1, FER, FHIT, FLVCR2, FMO3, FOCAD, FOS, FOSL1, FOXM1, FOXO1, FUT4, FZD2, FZD3, FZD7,
GALNT12, GAST, GEN1, GHR, GORASP1, GPRC5A, GPSM2, GREM1, GSK3B, GSN, GSS, GSTA1, GSTM1, GSTP1, GTF2H3, H2AX, H3P16, HCA1, HDAC2, HIF1A, HIPK2, HLA-A, HLA-C, HLA-DRB1, HLTF,
HNF4A, HOXA10, HPGD, HPGDS, HSF1, HSP90AA1, HSPA5, ICAM1, IGF2, IHH, IL10, IL17RA, ILK, IQCJ-SCHIP1, IQGAP1, IRF1, IRS2, ITIH4, KCNH2, KIF3A, KIT, KLF4, KLK3, KLRC4-KLRK1, KLRK1,
KRAS, KRT20, LATS1, LCN2, LDLR, LEF1, LEP, LGALS4, LGR5, LOX, LRG1, LRP5, LRRC59, LYZ, MAPK3, MAPRE1, MAPRE2, MAPT, MCC, MDM2, MED15, MEN1, MET, MFSD2A, MFT2,
MGMT, MIA, MIA-RAB4B, MIB1, MICA, MIR106B, MIR135B, MIR155, MIR21, MKI67, MLH1, MMP7, MMP9, MOK, MRC1, MSH2, MSH3, MSH6, MSI1, MT-CO1, MT-CO2, MT-CO3, MTG1, MTHFR, MTOR,
MUC1, MUC5B, MUC6, MUL1, MUTYH, MYC, NAT1, NAT2, NELL1, NES, NF1, NFKB1, NGF, NLRP3, NME1, NOD2, NOS2, NR0B2, NR1H4, NR3C2, NSG1, NTF3, NTHL1, NUDT1, ODC1,
OGG1, ORM1, PAFAH1B1, PALB2, PALLD, PAQR3, PARP1, PAX6, PCNA, PDGFA, PDGFB, PDIK1L, PECAM1, PHGDH, PIK3CA, PITX2, PKHD1, PLA2G10, PLA2G1B, PLA2G2A, PLA2G6, PLA2G7, PLB1, PLEK, PLG,
PLK1, POLB, POLD1, POTEF, PPARD, PPARG, PPM1L, PPP1R1A, PRKAR1A, PRKDC, PRKN, PRSS1, PSAT1, PSG9, PTCH1, PTEN, PTGDR, PTGER3, PTGS1, PTGS2, PYY, RAC1, RAN, RARB, RARRES1,
RASGRF1, RASSF1, RBP4, RDH5, REEP5, RELA, RET, RLBP1, RPE, RSU1, RUNX3, SAV1, SCGB3A1, SCHIP1, SCRIB, SERPINE1, SFRP1, SFRP5, SGK1, SGSM3, SHH, SHOX2, SIAH1, SLC25A21, SLC2A4RG,
SLC3A2, SLC5A5, SMAD3, SMAD4, SNED1, SNORD138, SOD2, SOS1, SOX9, SP1, SPATA13, SPEN, SRP19, SST, STAT3, SYT1, TAC1, TAS2R38, TBC1D9, TCEAL1, TCF4, TCF7, TCF7L2, TCHP, TERT,
TFAP2A, TFDP1, TFF1, TFF3, TGFB1, TGFBR2, TIPARP, TMEFF2, TNF, TNFRSF10A, TNFRSF10B, TNKS, TNMD, TP53, TRAF1, TRIM21, TSC1, TTR, UGT1A3, USF1, USF2, USP7, VANGL1, VCAM1, VEGFA,
VHL, VIP, VTN, WIF1, WNK1, WNT1, WNT11, WNT9A, XPNPEP1, XPO1, YAP1, YWHAZ, YY1AP1, ZC3H12D, ZEB1, ZRSR2P1
